# GOMF_CMP_KINASE_ACTIVITY

Organism: Homo sapiens
Source: MSigDB 2026.2.Hs, GO molecular function

CMP kinase activity

Members (6):
- AK4 (adenylate kinase 4)
- AK7 (adenylate kinase 7)
- AK8 (adenylate kinase 8)
- AK9 (adenylate kinase 9)
- CMPK1 (cytidine/uridine monophosphate kinase 1)
- CMPK2 (cytidine/uridine monophosphate kinase 2)

Exact source: GO:0036430
